Organism: Homo sapiens
Source: MSigDB 2026.2.Hs, GO biological process

Members (8):
- SRSF6 (serine and arginine rich splicing factor 6)
- EXTL3 (exostosin like glycosyltransferase 3)
- OVOL2 (ovo like zinc finger 2)
- REG3G (regenerating family member 3 gamma)
- SHOC2 (SHOC2 leucine rich repeat scaffold protein)
- REG3A (regenerating family member 3 alpha)
- KRT15 (keratin 15)
- HOXA7 (homeobox A7)

Gene set: GOBP_NEGATIVE_REGULATION_OF_KERATINOCYTE_DIFFERENTIATION
negative regulation of keratinocyte differentiation
Exact source: GO:0045617
